Compound: PD174902
Species: Homo sapiens
Database: Probes & Drugs

Targets (4):
- CYP2C9 (cytochrome P450 family 2 subfamily C member 9): biochemical pActivity 5.24
- CYP3A4 (cytochrome P450 family 3 subfamily A member 4): biochemical pActivity 5.41
- CYP1A2 (cytochrome P450 family 1 subfamily A member 2): biochemical pActivity 6.1
- GRM5 (glutamate metabotropic receptor 5): cellular pActivity 7.7
